GO term: chiasma assembly
Species: Dictyostelium discoideum
Database: Gene Ontology annotations
Description: The cell cycle process in which a connection between chromatids assembles, indicating where an exchange of homologous segments has taken place by the crossing-over of non-sister chromatids.
Identifier: GO:0051026
Parent terms: is a cellular component assembly; is a meiotic cell cycle process; part of homologous chromosome pairing at meiosis; part of reciprocal meiotic recombination
Aspect: biological process
Evidence codes: IBA biological aspect of ancestor

Genes annotated directly (1):
- msh5 (DNA mismatch repair protein): involved in, IBA
